Organism: Danio rerio
Source: FishEnrichr library Phenotype GeneRIF
Set type: genes linked to the term through PubMed papers that mention both

Genes (10):
192346, casp8, gdnfa, klf8, met, ntf3, ntrk1, ntrk2b, ntrk3a, tp53

Gene list: cerebellar Purkinje cell differentiation
